# canonical Wnt signaling pathway involved in mesenchymal stem cell differentiation

Organism: Homo sapiens
Source: miEAA, miRPathDB GO Biological process mature

microRNAs (1):
hsa-miR-215-5p
